# nonphotosensitive trichothiodystrophy 8

Organism: Saccharomyces cerevisiae S288C
Source: Alliance of Genome Resources disease annotations
Evidence codes: IEA electronic annotation

A nonphotosensitive trichothiodystrophy that is characterized by brittle hair and nails and scaly skin, accompanied by failure to thrive, microcephaly, and neuromotor developmental delay that has material basis in compound heterozygous mutation in the AARS1 gene on chromosome 16q22.

Associated genes (1):
- ALA1 (alanine--tRNA ligase): implicated via orthology, IEA based on AARS1 (Hsa)

Identifier: DOID:0061023
Synonyms: TTD8
Parent terms: is a autosomal recessive disease; is a nonphotosensitive trichothiodystrophy
